microRNA set: SNHG16
Species: Homo sapiens
Database: miEAA, NPInter mature

microRNAs (65):
hsa-miR-224-5p, hsa-miR-146b-5p, hsa-miR-299-3p, hsa-miR-186-3p, hsa-miR-429, hsa-miR-30b-3p, hsa-miR-520b-3p, hsa-miR-342-3p, hsa-miR-190a-5p, hsa-miR-487a-3p, hsa-miR-362-5p, hsa-miR-520e-3p, hsa-miR-205-5p, hsa-miR-93-3p, hsa-miR-490-3p, hsa-miR-665, hsa-miR-212-5p, hsa-miR-376b-3p, hsa-miR-324-3p, hsa-miR-376a-3p, hsa-miR-495-3p, hsa-miR-5688, hsa-miR-20b-3p, hsa-miR-200c-3p, hsa-miR-129-2-3p,
hsa-miR-21-3p, hsa-miR-500b-5p, hsa-miR-154-3p, hsa-miR-146a-3p, hsa-miR-520c-3p, hsa-miR-133b, hsa-miR-103a-2-5p, hsa-miR-200b-5p, hsa-miR-129-5p, hsa-miR-302a-3p, hsa-miR-182-3p, hsa-miR-23a-3p, hsa-miR-494-3p, hsa-miR-216a-3p, hsa-miR-196b-3p, hsa-miR-96-5p, hsa-miR-379-3p, hsa-miR-1271-3p, hsa-miR-1224-3p, hsa-miR-106a-3p, hsa-miR-876-5p, hsa-miR-519d-3p, hsa-miR-373-3p, hsa-miR-520a-5p, hsa-miR-4500,
hsa-miR-302b-3p, hsa-miR-16-5p, hsa-miR-372-3p, hsa-miR-106b-3p, hsa-miR-382-5p, hsa-miR-190b-5p, hsa-miR-302d-3p, hsa-miR-23c, hsa-miR-7153-5p, hsa-miR-140-3p, hsa-miR-135a-5p, hsa-miR-526b-3p, hsa-miR-520d-5p, hsa-miR-23b-3p, hsa-miR-130a-3p
